Organism: Gallus gallus
Source: Gene Ontology annotations
Aspect: molecular function
Evidence codes: IBA biological aspect of ancestor; IEA electronic annotation

Genes annotated directly (1):
- DPYD: enables, IEA; IBA

GO term: dihydropyrimidine dehydrogenase (NADP+) activity
Catalysis of the reaction: 5,6-dihydrouracil + NADP+ = uracil + NADPH + H+.
Identifier: GO:0017113
Synonyms: dihydropyrimidine dehydrogenase activity
Parent terms: is a oxidoreductase activity, acting on the CH-CH group of donors, NAD or NADP as acceptor
